CMG complex (GO:0071162)
Homo sapiens, miEAA, GO Annotations indirect mature

microRNAs (227):
hsa-miR-6502-5p, hsa-miR-4796-3p, hsa-miR-30c-2-3p, hsa-miR-4495, hsa-let-7b-5p, hsa-miR-3605-5p, hsa-miR-484, hsa-miR-6769a-5p, hsa-miR-6812-5p, hsa-miR-371a-5p, hsa-miR-372-3p, hsa-miR-145-5p, hsa-miR-8085, hsa-miR-6719-3p, hsa-miR-625-3p, hsa-miR-302b-3p, hsa-miR-6788-5p, hsa-miR-5588-5p, hsa-miR-371b-5p, hsa-miR-6849-3p, hsa-miR-106b-5p, hsa-miR-20b-5p, hsa-miR-1303, hsa-miR-548x-5p, hsa-miR-548c-3p,
hsa-miR-541-3p, hsa-miR-6747-5p, hsa-miR-6731-5p, hsa-miR-877-5p, hsa-miR-122b-5p, hsa-miR-519a-3p, hsa-miR-4520-2-3p, hsa-miR-4740-3p, hsa-miR-92a-3p, hsa-miR-3140-3p, hsa-miR-526b-3p, hsa-miR-34a-5p, hsa-miR-7-5p, hsa-miR-885-3p, hsa-miR-519d-3p, hsa-miR-31-5p, hsa-miR-892a, hsa-miR-1304-3p, hsa-miR-302e, hsa-miR-6822-3p, hsa-miR-192-5p, hsa-miR-4283, hsa-miR-93-3p, hsa-miR-615-3p, hsa-miR-520b-3p,
hsa-miR-1-3p, hsa-miR-5590-5p, hsa-miR-4638-5p, hsa-miR-106a-5p, hsa-miR-6853-5p, hsa-miR-4799-3p, hsa-miR-4268, hsa-miR-548ac, hsa-miR-633, hsa-miR-3155a, hsa-miR-6742-5p, hsa-miR-6741-3p, hsa-miR-4524a-3p, hsa-miR-616-5p, hsa-miR-3163, hsa-miR-548f-5p, hsa-miR-6829-3p, hsa-miR-186-5p, hsa-miR-3125, hsa-miR-4318, hsa-miR-1281, hsa-miR-18a-5p, hsa-miR-183-5p, hsa-miR-510-3p, hsa-miR-1285-5p,
hsa-miR-4736, hsa-miR-6864-3p, hsa-miR-5571-3p, hsa-miR-124-3p, hsa-miR-3605-3p, hsa-miR-4279, hsa-miR-6729-5p, hsa-miR-4692, hsa-miR-193b-3p, hsa-miR-6727-3p, hsa-miR-608, hsa-miR-5197-5p, hsa-miR-6769b-5p, hsa-miR-520a-3p, hsa-miR-6890-3p, hsa-miR-6794-3p, hsa-miR-548h-3p, hsa-miR-99b-5p, hsa-miR-548aj-5p, hsa-miR-548g-5p, hsa-miR-6085, hsa-miR-539-5p, hsa-miR-6866-5p, hsa-miR-103a-3p, hsa-miR-4779,
hsa-miR-210-3p, hsa-miR-4478, hsa-miR-4720-5p, hsa-miR-4722-5p, hsa-miR-423-5p, hsa-miR-6747-3p, hsa-miR-107, hsa-miR-520c-3p, hsa-miR-455-3p, hsa-miR-7150, hsa-miR-147b-3p, hsa-miR-203a-5p, hsa-miR-129-5p, hsa-miR-583, hsa-miR-4766-3p, hsa-miR-372-5p, hsa-miR-6791-3p, hsa-miR-373-5p, hsa-miR-3609, hsa-miR-6778-3p, hsa-miR-5702, hsa-miR-499b-5p, hsa-miR-4485-5p, hsa-miR-4499, hsa-miR-324-3p,
hsa-miR-4649-5p, hsa-miR-18a-3p, hsa-miR-3672, hsa-miR-4513, hsa-miR-198, hsa-miR-759, hsa-miR-519d-5p, hsa-miR-575, hsa-miR-888-3p, hsa-miR-3691-3p, hsa-miR-19a-3p, hsa-miR-548d-3p, hsa-miR-373-3p, hsa-miR-143-5p, hsa-miR-6512-3p, hsa-miR-1206, hsa-miR-6871-5p, hsa-miR-203a-3p, hsa-miR-515-5p, hsa-miR-19b-3p, hsa-miR-503-5p, hsa-miR-3622b-5p, hsa-miR-6737-5p, hsa-miR-548p, hsa-miR-216b-5p,
hsa-miR-1265, hsa-miR-4494, hsa-miR-548z, hsa-miR-3155b, hsa-miR-1301-5p, hsa-miR-520e-3p, hsa-miR-1207-5p, hsa-miR-93-5p, hsa-miR-4639-3p, hsa-miR-3916, hsa-miR-215-5p, hsa-miR-4693-5p, hsa-miR-1973, hsa-miR-4272, hsa-miR-92a-2-5p, hsa-miR-3190-5p, hsa-miR-500a-5p, hsa-miR-5695, hsa-miR-302c-3p, hsa-miR-342-5p, hsa-miR-4722-3p, hsa-miR-125b-2-3p, hsa-miR-501-3p, hsa-miR-6813-5p, hsa-miR-20a-5p,
hsa-miR-423-3p, hsa-miR-4514, hsa-miR-197-3p, hsa-miR-222-3p, hsa-miR-6855-3p, hsa-miR-3675-3p, hsa-miR-1914-5p, hsa-miR-548ah-5p, hsa-miR-302a-3p, hsa-miR-147a, hsa-miR-30c-1-3p, hsa-miR-26b-5p, hsa-miR-6878-5p, hsa-miR-6720-5p, hsa-miR-517-5p, hsa-miR-31-3p, hsa-miR-3184-5p, hsa-miR-3613-3p, hsa-miR-519e-5p, hsa-miR-3200-3p, hsa-miR-3929, hsa-miR-320a-3p, hsa-miR-519b-3p, hsa-miR-4651, hsa-miR-885-5p,
hsa-miR-6820-5p, hsa-miR-1976, hsa-miR-302d-3p, hsa-miR-3944-5p, hsa-miR-137-3p, hsa-miR-142-3p, hsa-miR-548bb-3p, hsa-miR-1295b-3p, hsa-miR-6819-5p, hsa-miR-520d-3p, hsa-miR-1260b, hsa-miR-1296-5p, hsa-miR-8055, hsa-miR-2276-3p, hsa-miR-4520-3p, hsa-miR-17-5p, hsa-miR-4284, hsa-miR-6859-5p, hsa-miR-1226-3p, hsa-miR-24-3p, hsa-miR-22-3p, hsa-miR-4664-5p, hsa-miR-1251-5p, hsa-miR-519c-3p, hsa-miR-654-5p,
hsa-miR-4763-3p, hsa-miR-1180-3p
